Muscle cells, Placentas
Homo sapiens, singleCellBase

Subtypes: Vascular smooth muscle cells
Papers: Integrative single-cell and cell-free plasma RNA transcriptomics elucidates placental cellular dynamics
Tissue: Placentas

Markers, PMID 28830992 (2):
MYH11, CNN1
